microRNA set: ACAT1
Species: Homo sapiens
Database: miEAA, miRTarBase mature

microRNAs (4):
- hsa-miR-9-5p
- hsa-miR-1260b
- hsa-miR-21-5p
- hsa-miR-23b-3p
